endoribonuclease activity, cleaving siRNA-paired mRNA
Candida albicans SC5314, Gene Ontology annotations

Catalysis of the endonucleolytic cleavage of the mRNA in a double-stranded RNA molecule formed by the base pairing of an mRNA with an siRNA, yielding 5'-phosphomonoesters.

Identifier: GO:0070551
Parent terms: is a RNA endonuclease activity producing 5'-phosphomonoesters, hydrolytic mechanism
Aspect: molecular function
Evidence codes: TAS traceable author statement

Genes annotated directly (1):
- AGO1 (Ago1p): enables, TAS PMID:19745116
